GO term: cysteine-type carboxypeptidase activity
Species: Gallus gallus
Database: Gene Ontology annotations
Description: Catalysis of the hydrolysis of a single C-terminal amino acid residue from a polypeptide chain by a mechanism in which the sulfhydryl group of a cysteine residue at the active center acts as a nucleophile.
Identifier: GO:0016807
Parent terms: is a carboxypeptidase activity; is a cysteine-type exopeptidase activity
Aspect: molecular function
Evidence codes: IBA biological aspect of ancestor; IEA electronic annotation

Genes annotated directly (3):
- MINDY2 (MINDY lysine 48 deubiquitinase 2): enables, IBA; IEA
- CTSZ (cathepsin Z): enables, IEA
- MINDY1 (MINDY lysine 48 deubiquitinase 1): enables, IBA; IEA
